# PMC5455971 F2

Organism: Homo sapiens
Source: Enrichr library PFOCR Pathways 2023
Set type: genes read from a pathway figure of a published paper
Resource: https://pfocr.wikipathways.org/

Genes (10):
- SMAD5 (SMAD family member 5)
- SMAD1 (SMAD family member 1)
- IL6 (interleukin 6)
- TFR2 (transferrin receptor 2)
- STAT3 (signal transducer and activator of transcription 3)
- HAMP (hepcidin antimicrobial peptide)
- HFE (homeostatic iron regulator)
- SMAD4 (SMAD family member 4)
- BMP6 (bone morphogenetic protein 6)
- ERFE (erythroferrone)

Study: PMC5455971
